Gene list: BSCL2
Species: Homo sapiens
Database: Enrichr library BioPlex 2017
Set type: proteins that physically interact with the named protein or belong to its complex
Resource: http://bioplex.hms.harvard.edu/

Genes (21):
- UPK1A (uroplakin 1A)
- GABRE (gamma-aminobutyric acid type A receptor subunit epsilon)
- SLC35B2 (solute carrier family 35 member B2)
- B3GNT1
- HDGFL3 (HDGF like 3)
- CHPT1 (choline phosphotransferase 1)
- POM121 (POM121 transmembrane nucleoporin)
- ASIC4 (acid sensing ion channel subunit family member 4)
- EBP (EBP cholestenol delta-isomerase)
- TMPPE (transmembrane protein with metallophosphoesterase domain)
- CD47 (CD47 molecule)
- ZDHHC17 (zDHHC palmitoyltransferase 17)
- SLC39A3 (solute carrier family 39 member 3)
- GLRA2 (glycine receptor alpha 2)
- GABRA6 (gamma-aminobutyric acid type A receptor subunit alpha6)
- TSPAN17 (tetraspanin 17)
- TSPAN5 (tetraspanin 5)
- HTR3A (5-hydroxytryptamine receptor 3A)
- GABRG2 (gamma-aminobutyric acid type A receptor subunit gamma2)
- TMEM25 (transmembrane protein 25)
- DNAJC13 (DnaJ heat shock protein family (Hsp40) member C13)
